positive regulation of conjugation with cellular fusion
Nakaseomyces glabratus CBS 138, Gene Ontology annotations

Any process that increases the rate or frequency of conjugation with cellular fusion.

Identifier: GO:0031139
Synonyms: up regulation of conjugation with cellular fusion; up-regulation of conjugation with cellular fusion; upregulation of conjugation with cellular fusion
Parent terms: is a regulation of conjugation with cellular fusion; is a positive regulation of reproductive process
Regulates: positively regulates conjugation with cellular fusion
Child terms with annotated genes: positive regulation of mating projection assembly (4)
Aspect: biological process
Evidence codes: IEA electronic annotation

Genes annotated directly: acts upstream of or within, IEA (10):
CAGL0M13409g, SKN7, SPT8, RAS1, CAGL0K06699g, STE2, RIM15, ASC1, STE11, YPK2

Further genes annotated to more specific terms (3):
- CAGL0M11968g
- CAGL0M05357g
- CAGL0F05269g
